negative regulation of nervous system development (GO:0051961)
Danio rerio, FishEnrichr library GO Biological Process 2018

Set type: genes annotated to a Gene Ontology biological process

Genes (14):
- fbxw7 (F-box and WD repeat domain containing 7)
- gpr161b (G protein-coupled receptor 161b)
- her11 (hairy-related 11)
- her5 (hairy-related 5)
- her8a (hairy-related 8a)
- hes3 (hes family bHLH transcription factor 3)
- hes4 (hes family bHLH transcription factor 4)
- id1 (inhibitor of DNA binding 1, HLH protein)
- med23 (mediator complex subunit 23)
- neurog1 (neurogenin 1)
- notch1a (notch receptor 1a)
- notch3 (notch receptor 3)
- rfx4 (regulatory factor X, 4)
- sox10 (SRY-box transcription factor 10)
